# phosphatidate cytidylyltransferase activity

Organism: Schizosaccharomyces pombe
Source: Gene Ontology annotations
Aspect: molecular function
Evidence codes: EXP inferred from experiment; IBA biological aspect of ancestor; IDA direct assay; IEA electronic annotation; ISS sequence or structural similarity

Catalysis of the reaction: CTP + phosphatidate = diphosphate + CDP-diacylglycerol.

Genes annotated directly (2):
- tam41 (putative protein Tam41): enables, IDA PMID:31178220; IEA; ISS; IBA
- bbl1 (phosphatidate cytidylyltransferase): enables, EXP PMID:1324908; IDA (occurs in endoplasmic reticulum membrane; part of CDP-diacylglycerol biosynthetic process) PMID:25318672; IEA; IBA

Identifier: GO:0004605
Synonyms: CDP-diacylglycerol synthase activity; CDP-diglyceride diphosphorylase activity; CDP-diglyceride pyrophosphorylase activity; CDP-diglyceride synthase activity
Parent terms: is a cytidylyltransferase activity
